# ISX (intestine specific homeobox)

Organism: Homo sapiens
Source: ChEA3 tissue library, muscle
Content: genes co-expressed with the factor in samples of this tissue

Co-expressed genes (300):
PRR15L CDH17 TMIGD1 AGR3 GPA33 LGALS4 CLCA1 FXYD3 SLC44A4 PHGR1 REG4 MUC17 CLRN3 GUCA2A EPS8L3 ADAMDEC1 TFF3 GPR15LG MISP B3GNT3 MUC13 NHERF4 AMN ST6GALNAC1 FCGBP
AGR2 CLDN3 NXPE1 TSPAN1 TRIM15 MOGAT2 HNF4A SLC26A3 FABP1 PIGR CEACAM7 FAM3D KRT20 LRRC31 TMPRSS2 NXPE4 CEACAM5 IGHA2 JCHAIN OLFM4 POF1B AC069513.1 MUC2 MUC5B CEACAM6
CFTR MUC12 MUC4 IGHA1 MUC5AC EHF IGKV1-9 SPINK4 AC000111.4 AC233755.1 SLC6A7 GPR15 IGKC RP11-172C16.4 IGHJ4 MS4A12 MYO1A IGHJ5 IGHV1-18 IGLC2 SACK1E CEACAM1 B3GNT6 IGHV3-21 CH17-224D4.2
CTD-2007N20.1 RETNLB IGHV1-69-2 QTRT1P1 TRIM40 CH17-60O17.5 IGKV3-20 IGLV2-14 IGHV3-7 SCNN1B AC098826.5 B3GALT5 ZG16 CA1 IGHV4-39 IGKV3-11 INSL5 IGHJ3P IGKV1-5 MUC3A IGHV1OR15-4 RP11-361C13.1 IGKV3-15 IGHV3-72 IGLV3-1
ELF3 IGHV4-59 IGKV1-6 ATOH1 VIL1 IGKV1D-39 EPCAM IGLV2-8 CBLC TFCP2L1 IGLC3 AOC1 IGHV3-23 C9orf152 LEFTY1 AIFM3 IGHV3-48 IGHV1-69 CDHR1 IGHV3-15 B3GNT7 IGKV1-12 IGLV2-11 SLC17A4 CAPN13
CAPN8 NR1I2 FAM177B CLDN8 ST14 IGKV1-17 BNIP3P4 ATP2C2 GUCA2B LRATD1 RP11-747H7.1 IGHV3-11 IGHV4-61 CAPN9 IGHV4-34 PLAC8 GPX2 MS4A1 IGKV1-33 IGHV4-28 ERN2 CLCA4 FUT3 IGHV1-2 TC2N
LA16C-13E4.3 MST1R IGKV4-1 IGLV7-43 TRIM31 IGHG4 HNF4G LCN2 SLC26A2 IGHJ2 IGLV1-47 PLS1 IGLC1 NOX1 RP11-203L2.3 AC000111.5 DQX1 IGKJ4 IGLV1-40 CLDN7 TJP3 ARL14 IGKJ5 IGHV1-46 IHH
ENTPD8 IGHV5-51 TMEM45B VSIG2 IGHV6-1 CDCA4P2 PLA2G2A BEST2 IGHV4-55 IGHJ3 FOXA2 CDHR5 RP11-460N11.2 IGHV3-33 GCNT3 CTD-2165H16.3 TRPM6 IGHV3-6 VIP ANO9 IGHM IGKV1-27 PNLIPRP2 IGKV2D-28 ATP2A3
IGKV1-16 IGHV3-19 MRPS36P2 CDHR2 ANO7 IGLL5 IGKV3D-20 PDE9A IGKV2-24 IGKV2-28 IGKV2D-40 NDUFS5P1 IGLV6-57 ESRP1 DUOX2 IGKV3-7 FRYL AC136616.2 RNF43 IGHV4-4 IL22RA1 PCK1 TNFRSF11A IGHV3-74 HEPACAM2
SLC39A5 A1CF ABO IGHV3OR16-9 TMEM225 LRRC19 AC141272.1 S100P BTNL3 TMPRSS4 IGKV2-30 ACSL5 CDH1 MEP1A RGS1 RAD17P1 SCNN1A AQP8 SNRPEP10 IGHV3-62 OTULINL GPR160 SLC30A10 CR2 TOX3
AC159540.14 LPAR5 CGN FA2H IGHV3-20 FZD5 CH17-224D4.1 IGHV3-49 NUTF2P3 IGHV3-63 GALNT3 MYB RP11-639F1.3 HHLA2 INAVA IGHV7-34-1 IGKV1D-8 RP3-407E4.3 LRRC37A4P CTC-461H2.2 MYO5B IGHV3OR16-8 GAL3ST2 BNIP3P3 LY75
ADAD1P2 PRSS48 SLC13A2 ARHGEF38 SATB2 OR6M2P ADAM28 OR2A7 MAP7 TLDC2 RP11-314N13.10 MYO7B PGCKA1 IGLV7-46 PIK3CG PTPRH IGHV3-43 UGT1A13P SHROOM3 GTSF1 SIDT1 NEDD4L APOBR TFF1 IL2RG
